PMC7072680 F1
Homo sapiens, Enrichr library PFOCR Pathways 2023

Study: PMC7072680
Set type: genes read from a pathway figure of a published paper
Resource: https://pfocr.wikipathways.org/

Genes (9):
- CNTF (ciliary neurotrophic factor)
- CNTFR (ciliary neurotrophic factor receptor)
- EBI3 (Epstein-Barr virus induced 3)
- IL27 (interleukin 27)
- IL6R (interleukin 6 receptor)
- LIF (LIF interleukin 6 family cytokine)
- LIFR (LIF receptor subunit alpha)
- OSM (oncostatin M)
- OSMR (oncostatin M receptor)
